Organism: Homo sapiens
Source: Harmonizome dataset GDSC Cell Line Gene Expression Profiles
Set type: cell line
Association: gene-cell line associations by differential expression of gene across cell lines
Measurement: gene expression by microarray

High expression (138):
PPBP, EPPIN, SLC6A14, BICC1, ARL14, CHST4, ITGB1, PDE6G, NPY4R, HLA-DQB2, HYAL1, PLAUR, SYT12, NUDT6, ERO1A, EDA, FA2H, ZNF337, TM4SF4, ZFAND5, CLCF1, VAPA, ST3GAL5, ALDH3B1, PCDHGB5,
HIF1A, LTBR, DEFB1, GYS1, LBP, MYO1E, CFHR2, TGFB2, SERPINB4, MYO15B, ACADL, SERPINA5, SKAP2, ITGB4, HBE1, SERPINB3, SMOX, SUCLG2, TCN1, COL4A3, RNF19A, PDE4D, ABCA7, AKR1D1, TAF9B,
KLK11, CHST15, PTPRM, AVPI1, MMP15, CA9, NR3C1, H3C4, HTR2C, NOL3, BLTP1, APLP1, IL15, H2BC4, VEGFA, PPARD, C1RL, CER1, MADCAM1, HLA-DRB1, ACBD4, SMAD6, H2AC18, PSG2, BAGE,
OLFM4, PTGES, GRB14, EGLN3, TNFSF14, CCDC68, CTBP2, UPK3B, ATG4B, RBPJL, TTTY2, SLCO1B3, VTN, ONECUT2, F11, RASSF7, PGK1, POM121L9P, PTP4A1, INVS, MT1F, MPRIP, MT1X, SMAD2, HLA-DPB1,
VNN1, LIF, DAPK1, SERPINB1, DSG2, HLA-DMA, TGM2, CRYGA, ADNP2, ZBTB25, C1S, SLC13A2, EHBP1, PDE8A, GCA, CD74, DLG5, GBE1, KAT2A, WNT1, GRIK2, P4HA1, RORC, HSPD1, MTARC2,
TFPI2, PLSCR4, PTPN2, ADAMTS9, FAM90A1, AKAP3, GP6, HLA-DQA1, DHRS9, GPI, CYP2W1, PI3, RNASE4

Low expression (178):
MARS1 SLC7A5 PSMB2 H2AZ1 DCP1A YARS1 AP5Z1 MPP2 PSMD8 DENR LSM1 SMUG1 ERI3 ATAD3A SOX15 ZW10 XRCC6 OPA3 TIMM10B KDM1A MTMR12 MED22 RANBP1 EIF4E TIMM10
TCEA1 MAGOH SF3A1 SFPQ ZFP69B EXOSC10 CASP3 USP1 CPSF6 TXLNA PHF10 CTPS1 ATP6V0B ATP6V1E1 NOC2L EWSR1 NOC4L UTP11 TMX2 LDHB ATP6V1H ZMAT5 TATDN2 UBE2K AGO1
USP19 HOXA2 TARBP2 SNRNP40 SLC25A17 CDC25A DRG1 NUDC ATP6V0D1 EIF5A LOC257152 SLC10A1 TOE1 TMED2 PISD TCEAL2 DCTN2 CDH10 TARDBP NASP VLDLR CDKAL1 PITPNB ITGBL1 GLMN
TXK RAN EIF2B3 GPS1 GPKOW RANGAP1 GPATCH3 SF3B5 POLR2F PRPF6 YTHDF2 PTDSS1 SHMT2 DDX3X NAV1 SNRPD3 ZPR1 PPIE ADSL DNAJC8 WRAP73 FBXO7 KPNA5 IMPG2 NOL10
UBE4B TARS1 STOML2 ATP5PF STRN PCMT1 COPS3 ELOC RPA2 SNRPC HAO2 AMD1 RAP1GDS1 VCP OR7E47P CASC3 CTRL STIMATE RBX1 ABCF3 CDCA8 SRSF3 CHAT THOC5 MTERF3
TRMT2A LEFTY1 HNRNPD GSTP1 POLR2B LYPLA1 ADH7 ART3 COPZ1 HNRNPM FIG4 PMCHL1 SACM1L MCM5 PAFAH1B2 RPF1 EXOG AARS1 SCNM1 STK17B SLN TM2D3 OGFOD2 TEX14 ZMPSTE24
SRP72 SRSF2 SNU13 TIMELESS KCNH1 MAEA CDK2 CDK4 HTR4 CCT8 GZMK HCFC1 FGD1 DHRS7B KLHL18 ASCC2 DNASE2B EXOSC7 RANGRF GOSR2 FBXO5 MTDH TOPORS NEUROD6 PSMD7
DBR1 AP1B1 STT3A

Gene set: COR-L105
